ZNF12 (zinc finger protein 12)
Homo sapiens, ChEA3 tissue library, innate immunity

Content: genes co-expressed with the factor in samples of this tissue

Co-expressed genes (300):
KLHL42, NKAPD1, USP47, RSBN1, DDX6, NSD3, ZNF827, ZNF623, SPAST, FBXO45, CREBZF, CEP290, BOD1L1, TM9SF3, GSK3B, KDM3A, ERBIN, ZKSCAN1, PCNX4, NF1, DHX40, PPP2R5E, UBE3A, ZNF558, MSL1,
TP53BP1, FBXO11, MATR3, PJA2, OGA, SMAD5, SERINC1, ZNF334, ZMYM2, TMTC4, SCAMP1, ZRANB1, EGLN1, DZIP3, TNKS, TOP2B, ZNF260, TPR, CASD1, ZMYND11, RPRD1A, ZNF354C, FBXW11, QKI, PTPN11,
PRKCI, TTC3, SMC3, RSF1, SOCS7, SLC25A36, FER, PRKAB2, ATRX, DYNC1H1, ZNF532, FAM199X, PREPL, RABGAP1, MIB1, PAFAH1B1, GAB1, KCTD3, ZBTB18, FAN1, CLCN3, AKT3, RUFY3, HLTF, CANX,
TRIM2, ABI2, FNBP1L, KLHDC10, ZNF711, SCRN1, KLHL9, KIF1B, SPTBN1, SEPTIN7, TAOK1, AKAP9, SEPTIN2, NUDT3, RAD17, DENND5B, LSM11, ZNF664, CLASP2, ANKRD50, ZNF181, ZFYVE9, KDM5B, AP2B1, MARCHF6,
USP22, NR3C2, NBEA, NAP1L1, LRATD1, NUCKS1, DYNC2H1, ZNF608, YES1, ZNF292, DACH1, SEC63, MAGI3, ZFP28, SETD5, RP11-382A20.3, NOS1AP, ZNF638, TRIM37, PEG3, ARHGAP21, CSDE1, SLC12A2, ZC3H13, CLASP1,
ARFGEF3, LRCH2, ZFP90, HNRNPDL, BTBD3, HACE1, ARHGAP35, KMT5B, PGAP1, PRRC2B, PNMA2, ADGRL3, APP, LRP6, CASK, MCC, CDC42BPA, SPIN1, ADAM22, KIF3A, MTX3, DYNC1LI2, MPDZ, TMEM178B, TMEM263,
PTPRG, LSM14A, ADGRB3, KIF5C, WNK3, DPY19L2, EBF1, UNC119B, ZNF606, KIAA1549, ZNF536, ZNF770, SACS, SLC30A9, KRAS, TMEM47, EXOC5, ATAD1, MYH10, CECR2, BICD1, ACBD5, ALKBH8, SOX9, EIF4G3,
CTNND2, ADGRL2, CMTM4, UBN2, RFX3, SETBP1, FZD3, MAP9, ZIC5, PIP4K2B, YAP1, STOX2, SMARCC2, IRS1, SCN2A, WASF3, FLRT3, DCLK1, TOX3, PPP1R3C, SNAPC3, LRP2, PDZRN3, CEP97, PAX3,
USP31, TMEFF1, CELSR2, MYEF2, CASC3, PCDHA6, GRIA3, RAB3C, RP3-403A15.5, NCKAP1, KAT6B, KIF21A, KLF7, HMGN1, MAP2, ARPP19, ANK2, CCDC102B, FAT3, RORA, SOX4, ASXL3, TCAF1, ANKRD26, ERC1,
NOL4, FAT1, PGAP4, TJP1, ST8SIA1, IDS, ERBB4, PCDH7, CASTOR3P, PDE3A, TMEM65, FAM171B, CBX5, ENAH, MXI1, LNPK, SUCO, AFDN, PPP1R9A, MAGI1, MAP1B, DZIP1, SDK1, CXADR, AGAP1,
PPFIA2, ZMYM4, ROBO1, RBFOX2, TEAD1, SEPTIN11, NEO1, GOLGA2P10, LCA5, KDM3B, FAM184A, GPRASP1, LIFR, MEGF10, PCLO, EPB41L4B, IPMK, DACT1, YLPM1, TENM3, KAZN, KIAA0408, KIAA1549L, DPF3, GPRASP2,
MBOAT2, GPM6B, ZIC3, ARK2C, DOK6, LRRC4C, NR2F2, DLG5, TMEM170A, NADK2, SMARCA1, DLG2, CDH2, SNAP91, SLC35F1, RALGPS1, SEC61A2, CACNA2D1, TRPC1, CADM2, GRIA4, WNT3, ZNF521, PHF14, G3BP2
